ATF4
Homo sapiens, Harmonizome dataset JASPAR Predicted Human Transcription Factor Targets 2025

activating transcription factor 4. This gene encodes a transcription factor that was originally identified as a widely expressed mammalian DNA binding protein that could bind a tax-responsive enhancer element in the LTR of HTLV-1. The encoded protein was also isolated and characterized as the cAMP-response element binding protein 2 (CREB-2). The protein encoded by this gene belongs to a family of DNA-binding proteins that includes the AP-1 family of transcription factors, cAMP-response element binding proteins (CREBs) and CREB-like proteins. These transcription factors share a leucine zipper region that is involved in protein-protein interactions, located C-terminal to a stretch of basic amino acids that functions as a DNA binding domain. Two alternative transcripts encoding the same protein have been described. Two pseudogenes are located on the X chromosome at q28 in a region containing a large inverted duplication. [provided by RefSeq, Sep 2011] (NCBI Entrez Gene Database, 468)

Link: https://ncbi.nlm.nih.gov/gene/468
Set type: transcription factor
Association: target gene-transcription factor associations predicted using known transcription factor binding site motifs
Measurement: association by computational motif search

Genes (2073):
IFNAR1, SERPINF2, H2AC11, H4C15, NT5C1B-RDH14, H3C7, SLC39A13-AS1, PRPS1L1, AGXT, CFH, P2RY8, PRR20E, ASMT, AKR1C1, RFPL4AL1, RFPL4A, MINDY4B, GLYAT, OR2W1, RSL24D1, TMSB4X, TTR, OR2M7, CALHM4, OR10J5,
KCTD18, CPAMD8, LRRC18, ZIM3, GYPE, ARSH, OR6C6, OR2T1, SIRPG, TBATA, OR6K6, TRIM59, PRSS58, OR52B2, PCDHGA2, NIPSNAP3A, RAB33B, PMPCB, WDPCP, OR14K1, MYT1L, NME9, TCEAL2, CALD1, SIKE1,
SERF1A, SERF1B, PCDHB7, MYCT1, TSSK4, DSPP, SLC19A1, IL22RA2, KRTAP5-10, GABRA2, OR2A7, OR51V1, KRTAP5-7, OR10G8, ZNF22, H2BC4, ISY1-RAB43, VAMP7, GET1, BMAL1, OR10G2, DDI2, TRIM55, ZFP64, LHFPL7,
BPNT1, OR10W1, CCDC18, KRTAP19-7, RGMB, PNLIPRP3, TMEM177, PTPRC, SPANXN4, LINC02762, CENPS-CORT, TNFSF13B, ITGB5, EMCN, ATAD5, HBS1L, ESD, ZNF160, GPR82, BMP15, TRPC1, OR2C1, TCN1, CLEC2D, FAM186A,
ASCL3, HFE, NANOS3, GPR42, RBM7, FAM43A, VN1R5, PLRG1, TMLHE, UTP14C, CRADD, PCDHA7, TBCA, EBLN1, RBM17, IL11RA, FCRLA, TAS2R16, KRTAP10-11, SCN2A, DLC1, TRPC6, AFM, KLRF1, BTLA,
COBLL1, MALRD1, OR11H7, NIPSNAP2, SEMG2, S100G, TTK, SEPSECS, FMO4, UBTFL1, GC, SLC16A4, ZNF268, CRYGB, SLC15A5, PLEKHS1, FIP1L1, MRLN, ALPK2, CRIPT, TAS2R9, LGALS16, DCBLD1, GJD4, TAS2R8,
RBBP6, GYPC, PCDHB8, KRTAP20-1, SCIMP, PGAP1, CYP2B6, OR5B21, KRTAP2-2, OR4A5, CDH19, BTN3A3, WDR13, NXF2B, OR4M2B, TDO2, OR10AD1, LDHD, STK31, ARHGEF26, ACSS3, PRIM2, DCAF8L2, SMIM21, AP4S1,
TMPRSS11E, OR5H6, IFNK, CXCL8, YWHAQ, HAUS1, ATP5F1A, LRRC28, SGCA, PLVAP, CSNK2A2IP, SYT9, KIR3DL2, CCDC141, VCF1, DNM3, MPP2, DEFB103A, ATP6AP2, MNAT1, PTPRU, OR56B2, POLR1B, CCNDBP1, PIGT,
TAFA1, CENPW, CYP4Z1, ADH7, IL18, PTRH2, FGB, KCNJ6, BTNL2, OR4F3, FAXDC2, SARNP, ORMDL2, BOD1L2, OR51A4, OR52E5, ERAP2, SCN1A, CNOT6, RPSA2, SLC25A27, CYP39A1, UBE2D2, CLDN8, CHGA,
PCDHB11, TAS2R7, OR56A5, CDRT4, SPANXN1, OR56B1, ZNF614, PMCH, EYA1, OR2A14, ITPRID1, PPP2R2B, USP17L4, REXO2, USP17L10, MPZ, QKI, IFNA1, OR5H15, H2BC12, USP17L11, AREG, GARIN2, OR10A4, PLCL2,
IFI44, OR51E2, OR51C1, CPE, RBM33-DT, TRIM2, OR2T27, OR4K5, TERB2, TMEM100, OR4K14, TJAP1, ATP1A4, PRL, C1QTNF9, LGALS12, SH3YL1, PCDHGA5, STARD5, OR1M1, STX3, ARGFX, GJB3, TREM1, PPAN-P2RY11,
LMO2, TLR8, ANKRD20A1, PFKFB2, DKK2, PPT2, CSTA, WDR64, ALG10B, OR10Z1, CCDC66, BRIP1, OR2M3, SPDYA, CCNY, OR7G3, POLR1E, TRIM22, TRIM24, SIGLEC16, HRNR, FGG, SELENOP, OR14L1, CELA2B,
PCDHB15, GRXCR1, OR4F17, TIPRL, CDKL1, OOSP4A, SOCS4, GAGE10, NCOA7, TAF11L14, NRP2, FAN1, ST18, TAS2R19, KRTAP2-3, OR10G7, DEFB129, CXCR2, POM121L12, MBD3L4, FCSK, DYTN, RNF148, ZNF451, MBNL2,
CDH18, OR4N5, ATP5MG, TMEM247, PNKD, OARD1, PMF1-BGLAP, PTGFR, AKAP17A, DNASE2B, CASP12, FAM217A, DHDDS, RPUSD2, CLEC6A, ENTHD1, SNRPD2, TAS2R10, OR5K4, AKR1C2, OR10AG1, ZP4, EIF5AL1, CDC123, PRKG1,
WDR49, PPP1R21, OR1D2, SPINK1, KRTAP1-5, PF4V1, DCLRE1B, TIPE2, TNFAIP8L2-SCNM1, HLA-DQB2, BEST1, NEO1, CYLC2, CDKAL1, PDE6C, DGKB, PELI2, CDH11, TEX12, ITIH6, ZNG1F, TTPAL, SLC4A4, RIMBP2, TRMT11,
STRADB, CATSPER1, IFNA8, ZNF699, FDXACB1, CEBPZOS, ZNF547, KCNF1, OR4C3, CLDN34, OR2C3, PPP1CB, MPP4, NUDT10, AKAP12, PAGE2B, TET1, OPALIN, JCAD, H3-3A, FMR1NB, CCDC47, TNIP1, PPP2R3B, SERPINB7,
VTA1, MILR1, OR5D13, NME1, FAM110B, RAB9B, CCDC138, KRTAP6-1, CFC1, OR4N2, LRRC43, OR4C5, EQTN, OR1S2, ARHGEF7, RNF26, GDAP1L1, SLC38A3, HSFX4, SSU72L5, TXNDC8, CDK8, TAL2, GUCA1ANB-GUCA1A, C1QTNF2,
NDST4, CD83, PRR13, CYGB, LYZL1, GRIPAP1, PDHB, OR6N1, LCE2D, HOMER2, SH2D3C, TFEC, COL4A2, IREB2, UBE2NL, RXFP1, FETUB, ARHGAP26, SULT1C4, ST3GAL3, PLPP6, KRABD1, KRTAP5-11, F2RL2, LACRT,
ABCA6, LIPK, ZNF17, SARDH, MAGEB1, CCT4, GABRR2, SLC4A8, IFNA16, CP, OR10H3, SLC44A5, ZNF317, NTS, MIS18A, OSBPL10, LYRM1, ARHGAP11A-SCG5, IMPACT, TNFRSF19, WDR46, SLC22A10, OR10V1, OR4N4, OR4N4C,
LRRC19, PRRC2A, H2BC9, CAMSAP2, RASSF3, HAT1, GFRAL, COA6, MTMR14, RNF215, MSANTD3-TMEFF1, PRAMEF26, TMEM52B, OR5I1, FOLR2, RAD52, ERC1, DEFB125, NSG1, GTSF1L, CHAMP1, MMP12, AP3S2, SHBG, AMPD2,
ZNF770, P2RY13, BCL2A1, RBMS3, FKBP1C, CLCA4, PGC, CEP128, KRTAP4-9, LOC100996750, OR51A2, TAS2R50, RPP14, LRRC53, HTD2, GDI2, SLC25A26, PCDHB10, GAGE12B, DCTPP1, PAQR3, LGALS13, FDPS, FAM110A, DNAH8,
COG3, ZCRB1, GNAO1, KRTAP15-1, ABCC2, KIR3DL3, CA3, DIDO1, FGFBP2, SCPPPQ1, MAPRE2, FGF6, HLA-E, SNRNP48, ZNG1E, TAAR1, PLEKHO2, NOX3, SYT16, LUZP1, OMG, SSU72L3, OR4Q2, GARIN1B, SULT1B1,
SRBD1, H3C13, ADGRL3, SPIC, SPMIP7, PDCD1LG2, PCDHB5, PLEKHA3, TMPRSS11F, BCHE, FAM177A1, HSD17B13, GNG2, TSPAN6, TRIM56, RGS18, NUP155, WNT16, ZBED1, DHRSX, SIPA1L2, NCOA4, ASB15, LRRCC1, TAAR2,
BPY2C, OR2I1, FERRY3, FBN2, SBDS, KIR2DL4, UGT3A1, SLC51B, OR6F1, BRK1, IL3RA, GPR21, OR9G9, TMEM212, COMMD9, RNF141, CFAP36, DNM2, IFTAP, FAM229B, CFAP221, TM4SF4, CCNB3, ZNF382, CFHR3,
TRIM77, SSU72L2, SSU72L1, SSU72L4, OR5K2, VAPB, HMGB4, DEFB112, SETSIP, OR5P3, STEAP2, PPDPFL, UGT1A8, CLTA, UGT2B7, RBM19, MGAM2, SPINK6, PAPPA2, ZBED2, COLEC10, OR7A10, BUB1B-PAK6, OR2T6, ZNF365,
PCBP2, PFKM, SLC2A11, WASH8P, HRH4, SLITRK1, GPR180, KRTAP1-4, THSD4, CPM, FARSB, ZNF197, MAP1LC3C, FAM221B, RUNX1, TRAFD1, OR4A47, HCAR3, NPS, CCDC30, ERMP1, FAM25G, GJA10, OR51M1, CD200R1,
RFTN2, KAT14, CBLL1, OR8U1, ARHGEF9, ACOD1, OR5L1, IGSF5, MRPL54, PPP4R3C, LGALS14, TELO2, MIB2, OR5AN1, KIR2DS2, SPANXA2, KIR2DS4, FAM184A, AP5S1, CC2D1A, SGTA, MOV10, UBC, MFAP3L, ZNRF4,
OR5A1, PCDHA2, POU2F3, CCZ1B, AVL9, CREB5, OR5T2, TRIM49B, EPHA3, F5, MKS1, CHRNB3, CD163, SLC35E3, SLC2A9, OR4X2, USP17L1, SPAM1, ZNF90, LOC105378220, FTO, ATAT1, L3MBTL1, OPN3, ATG13,
OR4D2, COPS5, LRRK2, CXCL10, SENP7, CPLX2, TRIM58, GSG1, LPAR6, TINAGL1, CATSPER2, RBM14-RBM4, GDF15, LPL, ELMO2, OR2S2, CDH26, HBG1, OR4L1, GALNT18, INPP4A, USP17L13, USP17L21, USP17L19, USP17L17,
USP17L12, USP17L18, OR1L1, NAALADL2, STX12, RNASE1, OR4C15, RCAN1, USP47, UMPS, PRPF4, CDC26, GOSR1, OR4D1, MEP1B, ADGRD1, TREML2, FAM81B, DDHD2, OR2A42, SEPTIN2, GLT6D1, SPINK14, MFAP5, DDIT3,
OR4A16, CDADC1, S100A7A, ZNF33B, SMPDL3B, OR1G1, SHLD2, ASB8, MIGA1, UTS2, DMD, OR2T7, PYDC1, RIDA, GYPB, OR7E24, SMIM18, CCR8, TMEM144, DAND5, GPX8, HLA-G, PALM3, GPHB5, PCDHA5,
OR1I1, SCYGR7, RFWD3, BZW1, USP43, SERPINF1, CHD8, DEFB109B, DNAJC5G, EBLN2, MMP8, PCDHGB2, PCYT1B, SPDYE5, SPDYE21, CEACAM21, TRIQK, ATF4, FBXO27, MED6, MARVELD2, FCAR, DUSP21, ANK2, ART3,
CD160, RNF212B, PCDHGB5, CRYGC, NXPE2, PI3, SMCO3, PRPSAP2, FAM187B, DCAF15, KCNA6, SPATA31H1, ASB4, MTHFD2L, WFDC10A, LMTK3, ZNF233, ATF5, MUC7, MBOAT4, OR4K3, MAPRE3, APOBEC1, OR13C2, ISLR,
IL15, RLIG1, OVOL2, OR5M3, PRR32, KCNH8, SRGN, PCDHA1, LAIR1, SPIN4, WDR26, HMOX2, IL6R, MAP3K19, MIURF, SLC9A4, CAMK2B, ZBED3, NBPF12, SLC9A7, IKBKB, SEC24B, QPCTL, OR1B1, KRTAP3-1,
DTNA, PRDX5, ATP10B, RAD17, CEACAM18, EIF2S3B, VSIG8, AIG1, NR1H4, DEFB130A, DEFB130B, OR5J2, DPH3, OXNAD1, ZNF735, ABCD2, LRRC17, IL2, MRO, GLYCTK, TMEM81, IBSP, PROCR, SLC25A21, ARK2C,
PPIG, LPP, ADIRF, INSL4, OSTN, GJE1, CLRN3, ABCG1, OR2AK2, PCDH10, MYO1B, PDP2, RBMXL3, RNF133, TAS2R4, OR2T5, TBC1D19, POU1F1, DPM3, NUDT5, ZDHHC5, FBP1, FBXO45, SPART, CD5L,
ALDH1A2, ARIH2, SPG11, BTN3A2, CDA, KCTD6, OR2AP1, CDC6, TAF7, FSD2, XAF1, PRSS38, VCAM1, SLC25A4, MOGAT1, CFAP126, SUMO4, MYADM, MYL1, EDNRB, IGF1, ARL2BP, SPDL1, TEX36, PAGE2,
IFRD1, GUF1, OR5B12, MYO1H, CLEC18B, SLC6A15, ISG20, ANAPC16, ACY3, SUPT20HL1, SPEM2, PCDHB2, MOGAT3, ZBTB33, GPR65, TAS2R20, SLC10A1, RBP4, FOXR2, NHLH2, RGS2, DPY19L4, EIF2AK1, YIPF1, PBLD,
BPIFA2, DAD1, RAB39B, H1-7, IFNA7, RNASE11, RBP3, AADACL2, CALM2, MEP1A, ONECUT2, OR10R2, OR4C45, OR6T1, TMEM17, GPC5, EYS, GLMN, MMP19, GCLC, CD300E, DMAC1, TAX1BP1, SPATA16, IL17D,
P4HTM, SPATA31F3, HSD17B6, ATP6V1C2, AMPD1, RWDD2B, TRIM51G, OR2Z1, NECTIN4, OTUD7A, MSS51, SLC25A52, CT83, FTSJ3, MAPK13, CNKSR2, KIF1C-AS1, KAZN, MYOZ2, TMEM222, MRPS33, RBPJ, COLQ, OR4P4, ANKEF1,
NIT2, CLDN10, CASP1, ZNF713, ZBTB1, NANOG, PSMC1, FAM177B, SP140, SEC24C, PLPP7, MTMR2, FKBP7, DUSP12, TMEM220, OVCH2, KCNK2, ATL1, CD53, HIPK1, CHST7, TMPRSS4, EFCAB10, MBD3L2B, VPS33A,
ZMPSTE24, DDX53, KLC3, RGPD1, MTHFSD, GUCA1B, MON1B, TLR3, DHFR2, EXOC6, ACD, CENPI, NLRP8, SLC35A3, OR4Q3, FCER1A, S100A12, ATP1B2, OR6C3, DTX4, UGT2B10, CYB5R2, CATSPERT, PLAC8, H2BC12L,
OR51I1, RGS7BP, TBC1D7, GPT2, G6PC2, GUCY1A1, YY2, ST3GAL4, TAS2R3, NTNG2, SUMF2, LRRC61, ADCY10, SLAMF9, TRIM23, CNDP2, THRAP3, MOSMO, HYAL4, TFAP2D, RAB3C, MYG1, TUNAR, ARSL, CPB2,
OR10H5, MSMB, TUSC3, ZNF254, OR5D14, OR4K1, CARD8, FCRL6, ZNF136, EFCAB13, FAM240A, FMO3, DNAH5, ARHGEF38, REPIN1, TPSB2, XPOT, THSD1, ZNF549, ANKRD37, PPP1R10, H2AL3, SLC24A5, OR2M4, HSFY1,
MARK3, COMMD1, SREBF2, ADAM28, GCM1, SERTM2, ZNF229, VIT, TSGA10IP, GBP7, ZNF175, CNGB3, MAGEB10, ATP7A, PGK1, PDPK1, KDM2B, IAPP, ZFHX4, ERBIN, TRAM1L1, YOD1, NTRK1, S100Z, BPY2B,
BPY2, HBB, TNIP3, PRAMEF5, CLDN18, CR2, KIAA0408, SERTM1, CLEC3B, HESX1, APPL1, ENTPD1, ZNF486, AKNA, SLC22A12, TRMT9B, FITM1, ST6GALNAC5, CAPN9, TNFSF12, SPATS1, FCHO1, ALPP, UGGT2, KERA,
SCGB2A2, TTBK1, VXN, KRTAP21-2, S100P, DNAI1, AMY2B, SYCE1L, IMPG2, GJA1, ANTXRL, OR5L2, ABRACL, MMP7, MED24, TECRL, SPATA19, MAF, AGMO, NHP2, PCDHGB1, ACLY, ODAD4, QPCT, TSPYL1,
EFCAB5, PCDHGA7, HTR3C, PIK3CG, TMPRSS11B, PCDHA6, KRTAP19-6, SLU7, DTX3L, PCDHA9, GKN2, SLC11A2, PSORS1C1, KCNAB1, TCF7L2, GPAT4, ZNF587, SCGN, ANKRD30B, RSKR, AMPH, IFNB1, IL13RA1, SOX4, STON1-GTF2A1L,
CLPSL1, ARHGAP11B, NPIPB8, ZNF595, ZNF491, WDR41, GABRR3, ZNF25, CADPS, LUM, CARD14, MTTP, OSBP, NCOR1, AMMECR1L, GARIN4, EEF1AKMT4-ECE2, CNGA3, GCNT7, BBS5, PPP1R26, CSNK1G3, STMND1, SBSN, DNAH12,
TRIM40, ZNF358, RECQL, MITF, BCS1L, OR8I2, KRTAP9-4, CCDC68, METAP1, MYH14, SAMSN1, PRKG2, CLEC1B, PDE6H, IFNA14, TMED6, ERP27, SMR3B, H2BC17, APOF, SMARCA2, TAFA4, VN1R1, GZMM, MAB21L2,
KRTAP6-2, SLC7A8, POPDC2, RNF146, FTSJ1, ACOXL, RAMAC, ZNF35, PYDC5, GZMB, CFTR, OR10K2, EYA4, KLHL4, SPINT4, KIAA1210, GJA9, CHEK1, LRRC74A, ANGEL1, LTF, C1QTNF1, WRAP53, ZNF664, TMEM191B,
OR12D2, NPIPB3, NPIPB4, TOMM40, DUSP28, CD200R1L, ZBTB3, TRPC5OS, HOXB8, DDX60L, ARMCX4, LRRC4C, ZBTB16, ADAR, SERPINI2, NSRP1, LINC02268, IFI16, BMPR1A, INHBA, GALNT3, LIX1, TSHB, UNC5B, IMPG1,
CCDC179, SLF1, TBC1D12, PLPPR2, SCOC, ANXA7, SLCO1B3, REDIC1, MRPL1, YLPM1, CASP10, IL17B, ANXA2, MPZL3, AFTPH, FRMD6, CD69, TRERF1, OR4C12, ANKRD55, JAK2, TAS2R30, JAML, PP2D1, GOLGA6L4,
GOLGA6L9, ACCSL, CDK10, MX1, KRT28, DMXL1, MYO3B, B3GALT2, NCKAP1L, SHQ1, FGF7, ZBTB24, DCDC2C, DPEP1, ABHD2, OR51B4, ARL14EP, HNRNPA1L3, CHST4, PSMD8, SRP68, ZACN, SLCO4C1, MRPS18B, SPDYE6,
ETFRF1, DNAI7, STIM1, PCDHB12, RAB44, GUCY2C, KRTAP13-3, PXDNL, HEXD, BLVRA, SNUPN, CDC42SE2, CEMIP2, ALDH2, FASLG, CHI3L1, KRT81, KRT85, CT45A8, PAGE5, RPL21, RNASE9, AMELX, CASP5, BTG1,
NDP, COL28A1, IFNGR2, SQOR, ZNF23, COX6A1, RERGL, CPB1, PLCG1, NAP1L2, SPAG16, PLA2G4A, LRRTM4, STIP1, ANLN, ID4, AP1AR, SAA2, ULBP2, NME8, OR5H14, EHF, GLTPD2, KCTD2, TIMM8A,
DPH2, RCBTB1, NMI, ARL6IP5, KRTAP4-2, LRAT, CHST11, TMEM184B, GJB4, BRI3BP, SLC9A9, TSEN2, SERPINB8, PCDHGA10, ZNF484, ADAMDEC1, CHLSN, DDX11, NEMF, OR6B2, RARS2, ORC3, HSPBAP1, TMEM14B, ADAMTS13,
PTPN13, INS-IGF2, INS, TMEM45A, ZNF615, HPR, RSPH10B2, SPIDR, IDO2, TEX47, KCNS3, RBM44, PDZD9, MTPAP, SLCO1B1, SERPINB12, TEDDM1, DKC1, SMARCB1, C4BPA, DAO, OR10G9, PSMB5, PACRG, PRKN,
ADGRF5, LMNB2, HTR3E, ESCO2, RAP1A, GALT, MRFAP1L2, LSG1, FAM185A, PSMB4, RSPH4A, NLRP12, TAF4B, PWP1, UGT2B4, ARSF, CRTAM, OR7A5, OR7C1, PTPRA, MRPS17, STX7, CCN4, PLSCR4, LY6E,
TAS2R46, MGAT4C, AHSP, BRPF3, DACT1, CCL14, MYH15, SIX6, RPTOR, ABCA9, EFCAB11, OR52L1, OR2B3, LAGE3, GABRA5, MUC21, SPAG1, FCRLB, LMAN2, OGFOD2, UBAP2L, MGP, SLC25A31, ANKRD53, TMEM202,
OR1A2, CALCB, ASB9, ZC3H14, ETNK1, COMMD4, TDP1, NCAPD2, OR2B6, IRF1, TNR, RCOR3, DLX1, OR10G6, TRPM8, PCDHGA6, CLDN4, CENPVL3, ZC3H11B, SMIM31, TNPO1, OR56B4, TGM5, ENTPD5, BBOF1,
ACTRT1, TGM4, CDR2L, PRAMEF10, GNB5, BBS2, SRF, TEX50, F3, RFPL4B, PNRC2, SLC22A13, OR4C13, SCML1, TRUB1, GSTP1, HCAR2, ADRA1B, ARL9, CLEC2A, PSMC2, ATP2C1, OR10H4, GORASP2, YPEL5,
NECAB1, CYBB, TAF5, ZSCAN26, TAAR9, FBXO34, GABPA, INHBE, CLCF1, MRAP2, KCNJ16, IL1RAP, RDH13, DPEP2, LARS2, BASP1, KGD4, STK4, OR52E8, OR10AC1, TRIM49D2, MC2R, CSF2RB, OOSP4B, AMTN,
DEUP1, MAPK8, SGCG, SSU72L6, BLTP3A, TCHHL1, CCDC70, QPRT, EEF1A1, TECPR2, CINP, THBS2, CIITA, EXT2, MOSPD3, PRR23D2, CEP15, IL17RE, KIF5C, TEN1, RPL11, STPG1, MYO1A, HDAC6, SPARC,
GPR12, TRIM26, EHD3, CAPN14, GP2, GEMIN6, SRSF7, ZNF571, DMRTC1B, NAT8, OR5AL1, MED19, SATL1, ZNF711, DAB2IP, BCKDHA, OR52P1, ICOS, LSM5, PRR23C, MRPL47, NDUFB5, OR2W3, BICRAL, EDAR,
DRC11L, NHERF4, ADGRB2, MB, FCGBP, SMAD1, UVRAG, LOC107985101, DNAJB8, HASPIN, GLYATL2, OTOG, MARK2, DYNAP, LY6S-AS1, UNC5CL, E2F5, AK2, NMRK1, RIMKLB, CFHR4, IFNL3, PCDHA3, IFNA5, CYP4B1,
CAPNS2, FBXW10B, COL9A1, HMGN3, SCGB1A1, SBK3, GLT8D2, HCFC2, OR4B1, OGT, TMEM39B, HOPX, COX7A2, EREG, HROB, IFIT1, KIF23, OR1L4, BAHCC1, ACBD6, PCM1, TRAT1, SAMD7, CRYM, RASD2,
MARK4, CCN5, MOB1A, RAG2, DEFB106B, C1QC, MUC1, CCL1, RGL4, LRIG2, PARP11, RAB41, PARD3, ANKFN1, EHBP1, SETDB2, TNFSF10, HNRNPCL4, KIR3DL1, PPM1A, DDC, KRT83, OR2A1, KIR2DL3, PSEN1,
MAN2A2, ASDURF, MYH4, PLEKHG7, PCDH15, PLA2G1B, OR4C46, KRTAP9-8, TCEANC, OR8B3, ACOT12, BMP5, RBM3, PIGL, PVR, PARK7, SIX3, MAGEB5, ESR1, GYG1, TRPC4, MAN2A1, SMOC2, SMIM35, NDUFA5,
NDUFA2, GABRA1, OXSM, CYSTM1, SSX4, LCE3D, LCE3E, DCAF10, PCYOX1, LRRFIP2, PCDHGA11, AOPEP, OTOL1, ECM2, LUZP2, CPNE5, OCLN, SEZ6, PHYH, TAF7L, MARVELD1, HOXB3, HOXB6, UHRF1, ARRDC5,
VCX, METTL23, ZNF208, MCM8, IFIT1B, RHBDL1, ARTN, ZNF510, LY9, BCDIN3D, CFAP95, IFIT3, SPAG8, ZNF701, SLC9B2, BRS3, IQCJ, LRRC1, OR6S1, LRRC37A3, ST8SIA1, ZFP1, MMP10, CYP4A22, RAD51AP1,
OR5AS1, KIAA0232, KIF7, KPRP, ZNF681, CXXC1, NAPSA, QSOX2, PSTPIP1, ZNF800, CSRNP3, FZD6, KMO, NDEL1, HIPK3, METAP2, EPB41, DIPK2B, MYH6, DAB2, PRELID2, TMEM252, SPACA5B, OXTR, MATR3,
MYH10, PHKB, RXRA, IFI27L2, OR10T2, CCNB1, PIK3C2G, SPANXB1, RORA, NDNF, SDR9C7, CHD1L, FMO5, LHFPL5, VSNL1, CTAGE15, TTC23, CCAR2, SAMD9, TRPM1, WASHC4, PI15, HEPHL1, FGF13, HSP90B1,
PATE4, GPRIN1, MS4A2, GPR88, ZNF674, NR5A2, RIMS1, CCDC177, CCND1, CRISP2, SMIM11, TMED5, TLR2, RTL9, RPL19, OSCP1, PGBD1, GIMAP1, SEPTIN4, NEDD9, DNAJC30, BUD23, SPNS1, HTR1F, CD68,
SMIM8, HERPUD2, OR2D2, TOP1, OR51F1, CHD9NB, CCSER1, STAP2, PHF8, SERPINA9, DCD, PPP1R12B, SAXO4, HJV, ALG2, SEC61B, KCNIP4, NGEF, ACKR4, GBE1, ZNG1B, RALYL, ADGRL4, APOA5, TSKU,
HEMGN, OR1Q1, ATXN7L3B, GMNN, AHSA1, PCDHB4, MT1F, NLRP3, NFILZ, SUN5, RNF2, MAGEA8, IL33, LIN9, SLC36A3, PATE2, FABP1, GK3, SEPTIN8, FMNL2, HOXA2, KRTAP19-3, OR10A7, H2BC11, YAP1,
TFAP2B, NPPC, KRT40, FAM228B, SF3B6, PRPF3, ETDC, PTGES2, OR5M10, SMARCAL1, RUBCN, CXCR4, AXDND1, ENPP6, CTAGE8, FAM107A, TOPBP1, VPS25, PCDHB6, KRT12, RERE, TDRD5, OR5P2, FCRL1, DCPS,
NOL11, PTCD1, ATP5MF, ATP5MF-PTCD1, CNTN2, EPPIN, EPPIN-WFDC6, NAF1, NSMCE1, ARHGEF33, LPIN1, GBA1, HOXB2, KLHL38, RNF144B, CFAP73, TBL1X, PABIR2, LPA, OR2F2, PCDHAC2, ACAD10, C6orf89, MEST, NLRP1,
OR5AP2, F13B, MAGED2, THOC5, SLC35A1, HTATIP2, OR8G1, HMSD, NDUFV2, PTK2, CACHD1, CRY2, PRR23B, PRNP, NODAL, GPATCH11, TPCN2, KLHDC2, USP17L30, USP17L28, USP17L22, USP17L23, USP17L20, USP17L5, USP17L29,
USP17L26, USP17L27, USP17L24, USP17L25, USP17L15, CRYBB3, SACK1D, SPTLC3, CACNA1C, HEPACAM2, DPPA3, OR6B1, STIM2, C8B, LCLAT1, TXNDC12, BTF3L4, RAB37, DXO, LRRC49, ASZ1, OR11G2, CNTNAP4, INSIG2, HSD17B4,
SULT1E1, CNTNAP3B, KCTD4, MGME1, TIMD4, USP18, SPEM3, DCP2, KNL1, KRT32, KLHDC1, LARS1, FCAMR, CRB3, COPS4, PRAMEF33, SPX, MIS12, ZYG11B, CXCR1, DPP6, RCOR2, JMY, DMGDH, EPRS1,
SYT4, CFAP418, ZNF397, GOLT1A, LAMP5, FBXO39, ZCWPW2, EXO5, NPY5R, REG3A, CDK5R2, KDM3B, ADRA2B, KRTAP21-1, CARS1, GPC3, SLC7A11, SLC67A1, SAGE1, KCNAB2, CCDC169-SOHLH2, RBL1, KCNJ3, HLA-A, MORC2,
PCCB, SMOX, ZNF677, ATP11C, ADGRB1, SPACA3, NUPR1, CRYGA, FBLL1, GSTO2, SDR42E2, PHF24, PSMA7, PLAC8L1, PABPC5, MFN2, ALAS2, H2BN1, NPVF, OR2T2, OR52B4, ECSIT, NAA20
